Organism: Homo sapiens
Source: DSigDB
Evidence: text mining of abstracts

Genes named with it (1):
- ACKR5 (atypical chemokine receptor 5): PMID 22788993, 23077623, 21852559, 21852559, 21876349, 21685247

Compound: Bindarit
